Transcription factor: nhr-86 (Nuclear hormone receptor family member nhr-86) (part 1 of 3)
Species: Caenorhabditis elegans
Database: TF2DNA, genes with a predicted binding site upstream

Predicted targets (6458):
21ur-10032, 21ur-13277, 21ur-13395, 21ur-14258, 21ur-15319, 21ur-15455, 21ur-15540, 21ur-181, 21ur-2108, 21ur-9334, 6R55.2, aagr-2, aagr-3, aaim-1, aap-1, aars-1, aars-2, aass-1, aat-2, aat-5, abcf-1, abcf-3, abf-1, abf-2, abhd-11.1,
abhd-11.2, abhd-12, abhd-14, abhd-3.1, abl-1, abts-1, abts-3, abu-10, abu-11, abu-14, abu-15, abu-3, abu-5, abu-7, AC3.5, acbp-1, acbp-8, acc-3, acd-4, acdh-13, acdh-2, acdh-3, acdh-4, acdh-7, acds-10,
acer-1, acl-1, acl-13, acl-8, aco-1, acox-1.5, acox-3, acp-4, acp-5, acp-6, acr-14, acr-18, acr-2, acr-21, acr-7, acs-10, acs-14, acs-15, acs-16, acs-6, acs-7, acsd-1, act-2, adal-1, adbp-1,
adbp-2, adm-2, adr-1, adt-3, aex-3, aex-4, aex-6, aexr-2, aff-1, afmd-2, agmo-1, agns-1, agr-1, agxt-1, AH10.2, AH10.3, aho-3, ahsa-1, ajm-1, aka-1, aldo-2, alg-1, alg-3, alg-4, alg-5,
algn-10, algn-2, algn-8, alh-10, alh-13, alh-5, alh-7, alkb-1, alkb-7, alx-1, aly-2, aman-3, amdh-1, amt-2, amt-4, angl-1, ani-2, anmt-1, anp-1, anr-11, ant-1.3, aos-1, apc-10, ape-1, apl-1,
aps-2, apt-9, aptf-3, aptf-4, aqp-10, aqp-3, arcp-1, arf-1, arg-1, ari-2, arl-3, arl-6, arp-1, arp-11, arrd-1, arrd-13, arrd-16, arrd-2, arrd-23, arrd-4, arrd-6, art-1, arx-3, arx-6, arx-7,
asah-1, asd-1, asd-2, asic-1, asic-2, asm-2, asm-3, asns-1, asp-2, asp-3, asp-9, atad-3, ate-1, atg-4.2, atg-5, atgp-1, atp-4, attf-4, avr-15, axl-1, B0001.2, B0001.8, B0034.5, B0034.7, B0035.3,
B0041.8, B0205.13, B0207.11, B0207.7, B0228.6, B0238.15, B0238.9, B0244.10, B0244.11, B0244.15, B0244.7, B0244.9, B0252.1, B0252.3, B0252.5, B0261.6, B0272.4, B0280.17, B0281.4, B0281.5, B0285.3, B0294.3, B0302.5, B0303.4, B0304.2,
B0310.2, B0310.3, B0336.13, B0348.2, B0353.1, B0361.3, B0361.9, B0365.9, B0379.1, B0391.14, B0393.4, B0393.5, B0393.7, B0393.9, B0395.3, B0416.3, B0457.2, B0491.6, B0495.7, B0495.9, B0496.2, B0507.4, B0507.8, B0507.9, B0511.12,
B0513.4, B0524.4, B0545.4, B0546.5, B0554.1, B0554.3, B0554.4, B0563.1, B0563.10, B0563.5, B0563.6, bah-1, bath-10, bath-13, bath-15, bath-19, bath-20, bath-25, bath-27, bath-37, bath-39, bath-40, bath-45, bath-46, bath-5,
bath-7, baz-2, bbln-1, bca-1, bcas-2, bcat-1, bcc-1, bcf-1, bckd-1A, bcl-11, bcl-7, bcmo-1, BE10.5, bec-1, bed-2, best-10, best-12, best-13, best-2, best-23, best-24, best-25, best-8, bet-1, bet-2,
bgnt-1.5, bir-2, bli-1, bli-5, bli-6, blos-4, blos-7, blos-9, bltp-3B, bmk-1, bop-1, brap-2, bro-1, btb-12, btb-13, btb-14, btb-19, btb-20, btb-21, btb-4, btb-9, btbz-2, btf-1, bub-1, bug-1,
bus-17, bus-5, bus-6, byn-1, C01A2.4, C01A2.6, C01B10.9, C01B4.7, C01B4.8, C01B9.1, C01C10.2, C01C4.3, C01G10.10, C01G10.15, C01G10.4, C01G10.5, C01G10.6, C01G10.7, C01G10.9, C01G12.13, C01G6.3, C01G6.9, C01G8.1, C01H6.8, C02B4.3,
C02B8.12, C02D5.4, C02E7.10, C02E7.6, C02E7.7, C02F12.5, C02F4.5, C02F5.10, C02F5.12, C02F5.2, C02F5.5, C02H6.3, C03B1.13, C03B1.14, C03B1.2, C03B8.2, C03B8.3, C03C10.2, C03C10.5, C03F11.2, C03G6.17, C03G6.6, C03H5.6, C03H5.7, C03H5.9,
C04B4.1, C04C3.14, C04C3.4, C04C3.9, C04E12.10, C04E12.2, C04E6.7, C04E7.1, C04F1.1, C04F12.12, C04F12.16, C04F5.2, C04F5.8, C04F6.7, C04G6.13, C04G6.2, C04H5.1, C05A9.2, C05B5.12, C05C10.5, C05C12.4, C05C12.5, C05C12.6, C05C8.1, C05C9.2,
C05C9.3, C05D11.13, C05D11.5, C05D12.1, C05D12.2, C05D12.3, C05D12.4, C05D9.9, C05E4.15, C06A1.3, C06A1.6, C06A1.7, C06A12.8, C06A5.2, C06A8.6, C06B3.1, C06B3.6, C06B3.7, C06B8.2, C06B8.3, C06C3.3, C06E1.11, C06E4.2, C06E8.5, C06G1.1,
C06G3.4, C06G4.6, C06H5.12, C06H5.13, C06H5.14, C07A12.18, C07A9.12, C07A9.13, C07C7.1, C07D10.5, C07D10.6, C07D8.5, C07E3.4, C07E3.9, C07H6.9, C08A9.3, C08B11.9, C08B6.10, C08B6.8, C08D8.1, C08E3.1, C08E3.13, C08E3.15, C08E8.10, C08E8.2,
C08F11.1, C08F11.13, C08F11.7, C08F8.13, C08F8.15, C08F8.6, C08G5.1, C08G9.2, C08H9.16, C08H9.18, C09B7.2, C09B8.4, C09B8.8, C09B9.7, C09B9.85, C09D4.6, C09E7.6, C09E7.8, C09F5.1, C09F9.1, C09G12.5, C09G5.13, C09G9.3, C09G9.5, C09H10.9,
C09H5.1, C09H5.7, C10A4.2, C10A4.4, C10A4.6, C10B5.1, C10B5.3, C10C6.13, C10E2.1, C10G11.1, C10G8.2, C10G8.3, C10G8.4, C10G8.8, C10H11.7, C11D2.4, C11E4.6, C11E4.7, C11G10.1, C11G10.2, C11H1.5, C11H1.7, C12D12.3, C12D5.10, C12D5.4,
C13A2.11, C13A2.3, C13B7.6, C13C4.7, C13C4.8, C13G3.1, C13G5.2, C14A6.12, C14A6.3, C14A6.6, C14A6.7, C14B1.2, C14B4.2, C14B9.10, C14B9.2, C14C11.1, C14C11.4, C14C6.12, C14C6.13, C14E2.4, C14E2.5, C14E2.6, C14F11.4, C15A11.2, C15B12.1,
C15B12.4, C15B12.8, C15B12.9, C15C6.1, C15C7.4, C15C8.6, C15C8.8, C15F1.5, C15H11.1, C15H11.10, C15H11.11, C15H11.13, C15H9.5, C16A11.10, C16A11.3, C16A11.7, C16A3.6, C16B8.4, C16C10.9, C16C8.11, C16C8.12, C16C8.17, C16C8.20, C16C8.21, C16C8.7,
C16D9.3, C16D9.8, C17A2.4, C17B7.2, C17B7.4, C17B7.9, C17C3.1, C17C3.11, C17C3.3, C17E7.12, C17E7.4, C17F4.11, C17F4.12, C17F4.3, C17G1.2, C17G10.1, C17G10.6, C17G10.7, C17H11.1, C17H11.6, C17H12.5, C18A3.10, C18B12.4, C18D1.2, C18D11.6,
C18D11.9, C18D4.3, C18E3.1, C18E3.4, C18E9.5, C18E9.7, C18F10.9, C18G1.9, C18H2.2, C18H7.11, C18H7.14, C18H7.7, C18H9.6, C23F12.4, C23G10.10, C23G10.7, C23H3.2, C23H3.9, C23H5.8, C24A11.1, C24A3.1, C24A3.2, C24A3.4, C24B9.3, C24D10.6,
C24H10.3, C24H12.8, C25A11.1, C25A11.10, C25A11.2, C25A8.5, C25F6.8, C25F9.10, C25F9.13, C25F9.15, C25F9.2, C25F9.6, C25G4.2, C25G6.3, C25H3.1, C25H3.15, C25H3.16, C26B2.8, C26B9.1, C26B9.3, C26C6.4, C26C6.6, C26C6.8, C26D10.4, C26F1.1,
C26H9A.3, C27A12.4, C27A2.7, C27A2.8, C27B7.7, C27C7.5, C27C7.7, C27D8.3, C27H5.2, C27H5.6, C28A5.1, C28A5.2, C28A5.6, C28C12.11, C28D4.4, C28D4.5, C28F5.1, C28G1.6, C28H8.8, C29F3.3, C29F3.7, C29F4.3, C29F5.8, C29F7.1, C29F7.2,
C29F9.12, C29F9.2, C29F9.8, C29F9.9, C29G2.6, C30A5.16, C30E1.8, C30F12.2, C30F12.5, C30F2.2, C30G12.3, C30G12.4, C31B8.12, C31B8.16, C31B8.2, C31C9.6, C31C9.7, C31E10.1, C31G12.1, C31H1.2, C31H1.5, C31H2.4, C31H5.1, C31H5.5, C31H5.6,
C32B5.13, C32B5.7, C32D5.14, C32D5.4, C32D5.7, C32E12.1, C32E8.4, C32H11.3, C32H11.4, C33C12.10, C33D3.5, C33E10.1, C33E10.5, C33E10.8, C33F10.8, C33G3.4, C33G3.5, C33H5.16, C34B2.11, C34B4.2, C34C12.1, C34C12.2, C34C12.7, C34C6.10, C34C6.3,
C34D1.4, C34E10.9, C34F11.1, C34F11.8, C34G6.3, C35A11.3, C35A5.11, C35A5.4, C35B1.4, C35B1.8, C35B8.3, C35D10.17, C35D10.6, C35E7.10, C35E7.3, C35E7.5, C35E7.9, C36B1.11, C36B1.13, C36B1.14, C36B1.6, C36B7.1, C36B7.6, C36B7.8, C36C5.12,
C36C5.14, C36C5.15, C36E6.2, C36E8.4, C37A5.3, C37A5.5, C37A5.7, C37C3.11, C37C3.12, C37C3.9, C37H5.13, C37H5.14, C38C3.3, C38C3.6, C38D9.13, C38H2.2, C39B10.1, C39B5.10, C39B5.2, C39E9.12, C39E9.8, C39F7.1, C39F7.5, C39H7.4, C40A11.3,
C40A11.7, C40A11.8, C40C9.3, C40H1.2, C40H1.8, C40H5.2, C41D11.10, C41D11.3, C41D11.4, C41D7.1, C41G11.1, C41G6.12, C41G6.13, C41H7.1, C42C1.3, C42C1.6, C42D4.18, C42D8.1, C43C3.4, C43D7.7, C43D7.8, C43F9.4, C44B12.3, C44B12.9, C44B9.2,
C44C1.6, C44C10.12, C44C10.3, C44C10.7, C44F1.1, C44H4.8, C44H9.7, C45B11.8, C45B2.2, C45B2.6, C45B2.8, C45E1.5, C45E5.1, C45G7.4, C45G9.10, C45G9.12, C45G9.4, C45G9.6, C46A5.1, C46A5.4, C46A5.6, C46C2.5, C46E10.1, C46E10.2, C46F11.4,
C46H11.10, C46H11.3, C46H11.7, C46H3.2, C46H3.3, C47A10.16, C47A4.3, C47B2.9, C47D12.2, C47D12.4, C47D12.5, C47E12.11, C47E12.13, C47E12.2, C47E8.11, C47E8.4, C47E8.9, C47F8.3, C47F8.6, C47G2.3, C48B4.10, C48B6.10, C49A1.1, C49A9.1, C49A9.10,
C49A9.3, C49A9.4, C49C3.10, C49C3.21, C49C3.6, C49C3.8, C49C3.9, C49C8.1, C49C8.3, C49F5.3, C49F5.6, C50A2.7, C50B6.1, C50B6.7, C50B8.4, C50B8.5, C50B8.6, C50D2.2, C50E3.11, C50F2.5, C50F4.12, C50F4.16, C50F4.6, C50F7.3, C50F7.9,
C50H11.13, C50H2.13, C50H2.5, C51E3.9, C52A10.3, C52A11.5, C52B9.10, C52D10.1, C52E2.4, C52E2.5, C52E4.7, C52G5.3, C53A3.1, C53A3.3, C53A5.11, C53A5.17, C53B4.3, C53B7.2, C53C11.1, C53C7.3, C53D6.5, C54C8.3, C54D10.10, C54D10.13, C54D10.3,
C54D2.6, C54E10.1, C54E4.1, C54F6.17, C54G4.5, C54G4.9, C54G7.1, C55A1.6, C55A1.7, C55A1.9, C55A6.3, C55A6.4, C55A6.6, C55B6.4, C55C3.2, C55C3.3, C55H1.1, C56G2.15, C56G2.4, C56G2.9, cab-1, cacn-1, cah-4, cah-6, cal-3,
cal-5, cal-8, calm-1, calu-1, camt-1, capg-1, casc-3, catp-7, catp-8, cav-2, CC8.1, cca-1, ccb-1, ccch-1, ccch-5, ccd-5, ccep-135, cchl-1, ccnk-1, cct-4, cct-7, CD4.11, cdc-25.1, cdc-25.4, cdc-26,
cdc-50.B, cdc-5L, cdd-2, cdf-2, cdh-1, cdh-12, cdh-7, cdh-9, cdk-4, cdk-7, cdk-9, cdka-1, cdl-1, cdr-1, cdr-4, CE7X_3.1, cebp-1, cec-3, cec-4, cec-5, ced-10, ced-12, ced-2, cee-1, ceeh-1,
ceh-1, ceh-100, ceh-19, ceh-20, ceh-21, ceh-23, ceh-24, ceh-30, ceh-40, ceh-43, ceh-44, ceh-5, ceh-51, ceh-60, ceh-8, ceh-83, ceh-9, ceh-99, cel-1, cep-1, cept-2, cerk-1, cert-1, cest-10, cest-15,
cest-25, cest-29, cest-3, cest-32, cest-33, cest-34, cest-35.2, cest-4, cest-5.1, cest-9.2, cex-2, cey-3, cey-4, cfp-1, cft-1, cgh-1, cgt-1, cha-1, chca-1, chch-3, che-14, che-2, che-7, chil-17, chil-18,
chil-19, chil-22, chil-23, chil-25, chil-26, chil-3, chil-7, chp-1, chst-1, cht-1, cht-3, chtb-1, ciao-2B, cic-1, cisd-1, cka-1, cka-2, ckb-2, cki-1, ckr-1, cku-70, cla-1, clc-10, clc-11, clc-12,
clc-14, clc-25, clc-28, clc-3, clc-32, clc-7, cld-1, cle-1, clec-102, clec-103, clec-105, clec-108, clec-109, clec-110, clec-112, clec-114, clec-116, clec-118, clec-119, clec-12, clec-120, clec-123, clec-124, clec-126, clec-127,
clec-13, clec-132, clec-135, clec-139, clec-142, clec-144, clec-15, clec-150, clec-158, clec-162, clec-163, clec-165, clec-168, clec-169, clec-170, clec-172, clec-185, clec-187, clec-19, clec-195, clec-197, clec-198, clec-20, clec-203, clec-204,
clec-207, clec-210, clec-211, clec-218, clec-22, clec-223, clec-224, clec-225, clec-226, clec-227, clec-228, clec-229, clec-230, clec-232, clec-233, clec-238, clec-242, clec-244, clec-247, clec-255, clec-256, clec-257, clec-258, clec-259, clec-261,
clec-262, clec-265, clec-27, clec-29, clec-31, clec-33, clec-35, clec-4, clec-42, clec-47, clec-51, clec-52, clec-53, clec-56, clec-60, clec-61, clec-63, clec-76, clec-80, clec-82, clec-85, clec-88, clec-91, clec-92, clec-96,
clh-1, clh-3, clh-5, cln-3.3, clp-1, clp-7, clp-9, clr-1, cls-3, clu-1, cnc-4, cnc-6, cnc-9, cnd-1, cnep-1, cng-1, cnt-2, cnx-1, cof-2, cogc-2, cogc-3, cogc-4, cogc-8, coh-1, coh-3,
coh-4, col-10, col-101, col-110, col-118, col-12, col-121, col-122, col-126, col-127, col-129, col-13, col-133, col-135, col-137, col-142, col-144, col-147, col-149, col-152, col-154, col-160, col-161, col-163, col-17,
col-170, col-172, col-174, col-177, col-180, col-187, col-19, col-34, col-37, col-38, col-39, col-42, col-48, col-52, col-54, col-56, col-60, col-73, col-81, col-97, comp-1, comt-4, comt-5, copb-1, coq-3,
coq-5, cor-1, cox-11, cox-19, cox-5A, cox-6A, cox-6B, cpb-2, cpb-3, cpg-1, cpg-2, cpg-20, cpg-23, cpg-4, cpg-9, cpn-2, cpn-4, cpna-2, cpna-4, cpna-5, cpsf-1, cpsf-3, cpsf-4, cpt-1, cpt-2,
cpt-5, cpt-6, cpx-2, cpz-1, crls-1, crmb-1, crn-4, crn-5, cror-1, crt-1, crtc-1, csn-1, csn-2, csn-5, ctbp-1, ctdh-1, cTel55X.1, ctf-18, ctg-2, ctl-3, ctsa-1.1, ctsa-2, ctsa-4.1, ctsa-4.2, cul-2,
cul-3, cup-5, cut-1, cut-5, cutl-12, cutl-13, cutl-18, cutl-20, cutl-4, cwn-1, cyb-2.1, cyb-2.2, cyb-3, cye-1, cyk-3, cylc-2, cyn-10, cyn-12, cyn-9, cyp-13A10, cyp-13A5, cyp-13A7, cyp-13B2, cyp-14A2, cyp-14A3,
cyp-14A4, cyp-29A2, cyp-29A3, cyp-29A4, cyp-33A1, cyp-33C1, cyp-33C12, cyp-33C3, cyp-33C6, cyp-33E1, cyp-34A1, cyp-34A10, cyp-34A5, cyp-34A6, cyp-34A7, cyp-34A9, cyp-35A1, cyp-35B1, cyp-36A1, cyp-37A1, cyp-37B1, cyp-44A1, cysl-1, cysl-2, D1005.6,
D1007.15, D1007.9, D1014.4, D1022.4, D1044.4, D1044.5, D1046.2, D1053.3, D1054.8, D1065.3, D1079.1, D1081.11, D1081.12, D1081.6, D1086.10, D1086.11, D1086.5, D1086.6, D1086.7, D1086.9, D2005.7, D2007.2, D2007.3, D2023.1, D2023.3,
D2023.6, D2030.12, D2045.5, D2062.13, D2062.4, D2062.5, D2063.1, D2096.13, D2096.5, D2096.7, dac-1, daf-12, daf-14, daf-16, daf-18, daf-2, daf-22, daf-25, daf-3, daf-37, daf-5, daf-6, daf-8, dao-5, dap-1,
dbd-11, dbd-12, dbd-13, dbd-16, dbd-17, dbd-18, dbd-19, dbd-3, dbd-4, dbd-7, dbl-1, dbt-1, dcar-1, dcn-1, dcs-1, dct-11, dct-19, dct-5, dct-8, ddl-3, ddp-1, ddr-2, ddx-46, ddx-52, decr-1.1,
degl-2, degt-1, del-8, depd-5, der-2, dgn-2, dgn-3, dgs-1, DH11.2, DH11.5, dhc-3, dhhc-1, dhhc-10, dhhc-12, dhhc-14, dhhc-3, dhrs-4, dhs-12, dhs-14, dhs-15, dhs-18, dhs-2, dhs-20, dhs-29, dhs-3,
dhs-4, dhs-5, dhs-6, dhs-8, did-2, die-1, dif-1, din-1, djr-1.2, dkf-2, dlc-1, dlc-3, dlc-5, dld-1, dlhd-1, dli-1, dmd-10, dmd-8, dmsr-1, dmsr-14, dmsr-16, dmsr-3, dmsr-5, dmsr-8, dmsr-9,
dnc-2, dnc-5, dnj-10, dnj-12, dnj-13, dnj-19, dnj-20, dnj-21, dnj-25, dnj-27, dnj-28, dnj-30, dnj-4, dnj-9, dock-11, dod-21, dod-24, dod-6, dom-3, dop-4, dop-6, dos-3, dot-1.5, doxa-1, dpf-3,
dpff-1, dph-1, dpsm-1, dpt-1, dpy-1, dpy-11, dpy-28, dpy-6, dpy-7, dpy-8, dpy-9, dpyd-1, drd-1, drd-50, drl-1, drp-1, drsh-1, dsb-2, dsb-3, dsc-4, dscc-1, dsl-4, dsl-6, dtmk-1, duo-1,
duox-2, dus-2, dut-1, dvc-1, dyci-1, dyf-18, dyf-3, dyf-4, dyf-7, dyla-1, dylt-1, dyn-1, dyrb-1, dys-1, E01A2.8, E01G4.5, E02A10.3, E02C12.10, E02C12.12, E02C12.8, E02H1.1, E02H1.6, E02H4.4, E02H9.2, E02H9.3,
E03H4.11, E03H4.3, E04D5.4, E04F6.10, E04F6.15, eak-3, eak-4, eak-6, eakr-2, eakr-3, eat-18, eat-2, ech-1.2, ech-3, ech-5, ech-7, edc-4, eea-1, EEED8.12, EEED8.2, EEED8.4, eef-1A.1, eel-1, eelo-1, efhc-1,
efn-4, EGAP2.1, EGAP2.2, EGAP4.1, EGAP9.4, egas-2, egas-3, egg-1, egg-3, egl-13, egl-26, egl-30, egl-4, egl-43, egl-47, egl-8, egl-9, egrh-1, ehs-1, eif-2Bepsilon, eif-3.D, eif-3.H, eif-3.J, eipr-1, elc-1,
elf-1, elks-1, ell-1, elmd-1, elo-3, elo-4, elo-5, elo-6, elo-8, elpc-2, elt-1, elt-2, elt-3, elt-6, elt-7, emb-1, emb-8, emb-9, eme-1, enee-1, enpl-1, ensa-1, ensh-1, ent-7, eol-1,
epc-1, epg-4, epg-5, epg-7, epg-8, ephx-1, epn-1, eps-8, eral-1, eri-12, eri-5, eri-7, erl-1, etfb-1, ethe-1, etr-1, ets-4, ets-7, eva-1, exc-1, exc-15, exc-4, exh-1, exoc-8, exos-1,
exos-4.1, exos-9, exp-2, F01D5.1, F01D5.3, F01G10.5, F01G10.6, F01G12.1, F01G12.18, F01G4.4, F02C12.1, F02E11.4, F02E9.3, F02H6.6, F07A11.1, F07A11.4, F07A11.5, F07C3.16, F07C3.3, F07C4.11, F07C6.6, F07D3.3, F07E5.4, F07G11.1, F07G11.2,
F07G6.10, F07G6.2, F07G6.8, F07H5.13, F07H5.7, F08A8.8, F08B4.3, F08C6.5, F08D12.2, F08F1.4, F08F3.4, F08F3.6, F08F8.10, F08F8.7, F08F8.9, F08G12.1, F08G12.5, F08G2.4, F08G5.3, F08H9.2, F09B9.4, F09B9.5, F09C6.14, F09C6.15, F09D12.2,
F09E10.1, F09E10.5, F09E5.7, F09F9.1, F10A3.12, F10A3.16, F10B5.2, F10C1.3, F10C1.8, F10C2.3, F10D11.3, F10D11.4, F10D2.10, F10D2.12, F10D2.8, F10D7.3, F10D7.4, F10E7.5, F10E9.2, F10E9.4, F10G2.2, F10G7.5, F10G8.1, F11A10.5, F11A10.6,
F11C3.1, F11D11.21, F11D11.4, F11D5.5, F11E6.10, F11G11.13, F11G11.14, F11G11.5, F12A10.1, F12A10.8, F12A10.9, F12E12.3, F12F6.2, F13A2.1, F13A2.10, F13A2.9, F13B12.1, F13B6.1, F13C5.2, F13D11.3, F13D12.8, F13E9.11, F13E9.16, F13E9.5, F13H10.9,
F13H8.1, F13H8.12, F13H8.3, F13H8.6, F14B6.3, F14B8.4, F14D2.19, F14D7.3, F14D7.8, F14D7.9, F14E5.2, F14F3.4, F14F7.7, F14F8.14, F14F8.8, F14F8.9, F14F9.8, F14H12.7, F14H3.14, F14H3.4, F14H3.5, F14H3.6, F15A4.2, F15B9.6, F15D4.4,
F15D4.6, F15E6.3, F15E6.9, F15G9.1, F15H10.10, F15H10.12, F15H10.5, F16B12.7, F16B3.2, F16B4.3, F16C3.1, F16C3.3, F16F9.4, F16G10.1, F16G10.11, F16G10.13, F16G10.14, F16G10.3, F16G10.5, F16G10.6, F16H6.6, F16H6.9, F17A9.5, F17B5.10, F17B5.8,
F17C11.13, F17E9.15, F17E9.5, F17H10.2, F18E2.15, F18E3.12, F18E9.1, F18E9.7, F18G5.1, F18H3.1, F18H3.4, F19B10.2, F19B2.6, F19B6.1, F19B6.3, F19C6.5, F19C7.2, F19C7.3, F19C7.4, F19C7.8, F19F10.1, F19G12.8, F19G12.9, F19H6.6, F20A1.2,
F20A1.8, F20B10.3, F20B6.4, F20C5.7, F20D6.5, F20E11.18, F20E11.5, F20E11.7, F21A3.11, F21A3.4, F21C10.1, F21C10.7, F21C10.9, F21C3.6, F21D5.3, F21D5.6, F21G4.5, F21H7.12, F21H7.2, F21H7.3, F22B3.10, F22B3.5, F22B5.10, F22B5.4, F22B5.6,
F22B7.3, F22B8.3, F22D6.15, F22E12.3, F22E5.13, F22E5.6, F22E5.7, F22E5.9, F22F7.2, F22G12.4, F22G12.8, F22H10.2, F23A7.8, F23B12.4, F23B12.7, F23B2.10, F23C8.13, F23C8.7, F23D12.1, F23D12.3, F23D12.7, F23F1.10, F23F1.2, F23G4.1, F23H11.2,
F23H12.5, F23H12.7, F25A2.1, F25B3.2, F25D1.5, F25E2.2, F25E5.16, F25E5.9, F25G6.9, F25H2.4, F25H9.2, F25H9.7, F26A1.3, F26A1.7, F26A1.9, F26A3.5, F26D10.13, F26D2.10, F26D2.13, F26D2.14, F26D2.16, F26F12.2, F26F12.4, F26F12.5, F26F12.8,
F26F2.1, F26F2.13, F26F2.2, F26F2.4, F26F2.9, F26G1.1, F26G1.10, F26G5.1, F26H11.4, F27B3.8, F27C1.1, F27C1.3, F27C1.4, F27D9.7, F27E5.7, F28A10.7, F28A10.9, F28B1.2, F28B1.3, F28B1.4, F28B1.5, F28B1.9, F28B3.10, F28C1.1, F28C6.8,
F28D1.6, F28F5.4, F28F5.6, F28G4.3, F28H1.4, F28H6.8, F28H7.3, F29A7.6, F29B9.8, F29C4.4, F29D10.2, F29F11.20, F30A10.9, F30F8.10, F30H5.3, F31B9.2, F31B9.4, F31D4.5, F31D5.7, F31E3.2, F31E8.1, F31E8.4, F31E8.5, F31E9.6, F31F4.1,
F31F7.1, F31F7.2, F31F7.3, F32A7.8, F32B4.1, F32B4.2, F32B5.3, F32B6.4, F32D8.4, F32D8.7, F32G8.2, F32H5.3, F32H5.4, F33A8.7, F33D11.2, F33E2.10, F33E2.5, F33E2.6, F33E2.7, F33G12.3, F33G12.6, F33H12.1, F33H12.7, F33H2.3, F34D10.8,
F34H10.1, F35A5.5, F35A5.8, F35B3.1, F35C11.4, F35C11.5, F35C5.4, F35C8.5, F35C8.8, F35C8.9, F35D11.4, F35E12.2, F35E12.6, F35E2.1, F35E2.2, F35E8.2, F35E8.7, F35F10.10, F35F10.13, F35F10.14, F35G12.5, F35G12.7, F35G2.3, F35H10.6, F35H12.1,
F35H8.2, F36A2.3, F36A2.9, F36A4.1, F36A4.2, F36A4.3, F36D1.10, F36D1.15, F36D3.14, F36D3.5, F36D3.8, F36D4.4, F36D4.5, F36F12.7, F36G3.2, F36G3.3, F36G9.13, F36H1.12, F36H12.16, F36H2.5, F36H5.10, F36H5.12, F36H9.1, F36H9.5, F37A4.1,
F37A4.4, F37A8.1, F37B12.1, F37B4.14, F37C12.18, F37C4.5, F37C4.6, F37H8.2, F37H8.7, F38A1.11, F38A1.15, F38A1.8, F38A5.8, F38A6.4, F38B6.2, F38B6.3, F38B6.4, F38B6.7, F38B6.8, F38B7.10, F38C2.1, F38C2.4, F38E1.10, F38E1.3, F38E11.6,
F38H12.5, F39B2.3, F39B2.5, F39E9.6, F39H11.1, F40A3.4, F40A3.6, F40A3.7, F40C5.1, F40C5.2, F40E3.3, F40E3.5, F40F11.3, F40F12.3, F40F12.9, F40F8.4, F40F9.10, F40F9.3, F40G12.11, F40G12.7, F40G9.12, F40G9.15, F40G9.19, F40G9.5, F40H6.2,
F40H6.5, F41B4.1, F41B5.12, F41C3.1, F41C3.7, F41C6.3, F41D3.6, F41D3.9, F41D9.2, F41E6.1, F41E6.5, F41E7.9, F41G3.19, F41G3.5, F41G4.5, F41H10.4, F41H10.5, F41H8.1, F42A10.5, F42A10.9, F42A6.6, F42A9.3, F42A9.6, F42C5.9, F42D1.4,
F42E11.3, F42F12.11, F42F12.4, F42G4.2, F42G4.6, F42G8.8, F42H10.6, F43B10.1, F43C11.1, F43C11.6, F43C9.1, F43D2.6, F43E2.11, F43G6.4, F43G9.21, F43G9.8, F43H9.3, F44A2.5, F44A2.7, F44B9.10, F44B9.2, F44B9.8, F44E2.10, F44E2.8, F44E5.1,
F44E5.4, F44E5.5, F44E7.12, F44E7.3, F44E7.4, F44E7.5, F44F1.4, F44G4.5, F44G4.6, F45C12.9, F45D11.14, F45D11.15, F45D11.16, F45D3.1, F45D3.3, F45E1.1, F45E1.2, F45E1.4, F45E10.2, F45E12.6, F45E6.1, F45H10.2, F46A8.5, F46A8.6, F46A9.1,
F46B3.1, F46B3.8, F46B6.13, F46B6.2, F46B6.4, F46B6.6, F46C5.10, F46E10.18, F46F11.1, F46F11.7, F46F2.4, F46F5.12, F46F5.15, F46F5.5, F46F5.8, F46G10.4, F46H5.2, F46H5.4, F47B7.2, F47B8.10, F47B8.13, F47B8.8, F47C12.8, F47D2.11, F47E1.5,
F47F2.2, F47F2.3, F47F6.4, F47G9.4, F47H4.2, F48A11.2, F48C1.11, F48C5.2, F48E3.2, F48E8.8, F48F5.6, F48F7.6, F48G7.4, F48G7.5, F49A5.10, F49C12.3, F49C12.7, F49C12.9, F49C5.10, F49C5.12, F49C5.5, F49C5.7, F49D11.10, F49D11.2, F49D11.3
